Organism: Arabidopsis thaliana
Source: Gene Ontology annotations
Aspect: molecular function
Evidence codes: IBA biological aspect of ancestor; IDA direct assay; IEA electronic annotation

Genes annotated directly (21):
- ABI1: enables, IDA PMID:24179127
- ARP (apurinic endonuclease-redox protein): enables, IDA PMID:27836324
- AT2G33255 (Haloacid dehalogenase-like hydrolase (HAD) superfamily protein): enables, IDA PMID:35139220
- AT3G18500 (DNAse I-like superfamily protein): enables, IDA PMID:41091769
- AT5G02760: enables, IDA PMID:26304848
- CPL1 (C-terminal domain phosphatase-like 1): enables, IDA PMID:18506580
- CPL2 (carboxyl-terminal domain (ctd) phosphatase-like 2): enables, IDA PMID:18506580
- GPAT4 (glycerol-3-phosphate acyltransferase 4): enables, IDA PMID:22864585; IBA; IEA
- GPAT6 (glycerol-3-phosphate acyltransferase 6): enables, IDA PMID:21746699; IBA; IEA
- GPAT8 (glycerol-3-phosphate acyltransferase 8): enables, IDA PMID:22864585; IBA; IEA
- NUDT3 (nudix hydrolase homolog 3): enables, IDA PMID:27467751
- PAP17: enables, IDA PMID:10504579; IEA
- PFA-DSP1 (Phosphotyrosine protein phosphatases superfamily protein): enables, IDA PMID:21409566; IEA; IBA
- PFA-DSP2 (Phosphotyrosine protein phosphatases superfamily protein): enables, IDA PMID:21409566; IEA; IBA
- PFA-DSP3: enables, IDA PMID:21409566; IEA; IBA
- PFA-DSP5 (Phosphotyrosine protein phosphatases superfamily protein): enables, IDA PMID:21409566; IEA; IBA
- PP2CA: enables, IDA PMID:24179127
- PTEN1: enables, IDA PMID:12368500; IEA
- SLP1 (Calcineurin-like metallo-phosphoesterase superfamily protein): enables, IDA PMID:21976480; IBA
- SLP2: enables, IDA PMID:21976480; IBA
- TAP38: enables, IDA PMID:20126264

Genes annotated directly: enables, IBA (17):
AT5G64460, GPAT1, AT1G08940, AT5G04120, GPAT3, GPAT2, AT2G23890, AT1G58280, GPAT5, GPAT7, AT3G11325, AT5G22620, AT3G05170, AT2G17280, AT3G50520, AT1G09935, AT3G58830

Genes annotated directly: enables, IEA (55):
CDC25, PHS1, IBR5, FRA3, 5PTase14, 5PTase12, AT5G45700, CVL1, AT3G55960, AT4G05090, SSP4b, GPP1, MKP1, FBP, PEN2, SBPASE, ATSAC1B, AT5G20840, BST1, SSP4, ATSAC1, RHD4, AT3G09100, AT3G44620, 5PTASE13,
AT1G71710, LSF1, MKP2, SAC8, SSP5, AT3G43220, 5PTASE11, AT3G14205, DSPTP1, AT1G29780, AT5G64380, SEX4, AT1G09870, AT2G37440, CVP2, AT1G17340, AT2G01900, SAC9, IMPL2, FMN/FHY, HCEF1, AT5G04980, AT2G14110, LSF2, IP5PII,
GS1, PEN3, AT3G63240, AT1G29770, IP5PI

Genes annotated directly: enables, IEA; IBA (7):
- PFA-DSP4 (Phosphotyrosine protein phosphatases superfamily protein)
- AT4G29530 (Pyridoxal phosphate phosphatase-related protein)
- AT5G36790 (Haloacid dehalogenase-like hydrolase (HAD) superfamily protein)
- PGLP1
- PS2
- PGLP2
- PEPC1 (Pyridoxal phosphate phosphatase-related protein)

Further genes annotated to more specific terms (240):
SPP1, PAPP2C, PAP22, PAP11, VSP2, AT2G38680, PAP29, LPP2, RR22, AT3G06270, PAP21, TOPP1, MTM1, PPX2, VTC4, AT3G63320, PAP20, AT1G68410, PAP3, AT1G48120, AT2G02290, AT3G17550, NUDT18, AT3G27140, MTM2,
TOPP4, SOS3, PP2A-2, AT3G54270, PAP9, TOPP6, ATTPPA, AT1G43600, FYPP3, AT2G20050, AT4G17620, ABI2, FYPP1, HAI3, AT3G17250, SAL2, AT2G38600, AT2G25070, PAP16, WIN2, AT3G58560, AT3G09970, TOPP3, TPPG, PLL3,
AT5G28210, AT3G58580, AT4G28400, HAB2, RP2, TLP18.3, BSL1, PIA1, PAH1, AT2G32150, PAP12, PAP25, AT1G78200, AT5G32470, AT1G07160, PLL4, TOPP9, PAP23, AT5G06750, AT1G18030, AT3G63340, AT4G33140, AT1G73875, AT4G33920, AT5G66720,
CPL5, AT3G14890, AT5G26760, TPPC, AT4G16580, PSP, AT3G51470, TPPE, AT3G62010, AT5G56610, AT4G11570, PP2CG1, AT4G14930, AT3G06670, PTP1, AT3G16800, AT5G10740, AT4G06599, AT5G53850, AT1G25230, AT1G79630, AT2G35680, PAP1, LPP4, BSL3,
HL, PP2C74, AT5G26010, EYA, AT3G55050, AT1G72880, AT3G09960, PAP10, AT1G30470, PAP8, AT5G09290, POL, VSP1, AT4G31860, LPPgamma, AT2G30020, AT2G35840, PAP24, AT1G73820, PBCP, PLL2, TOPP8, CPL4, CPL3, TPPB,
LPPepsilon1, PLL1, AT1G31500, TPPI, TOPP7, AT1G26160, AT1G09160, AT5G63990, HAB1, PAP14, NPC3, AT4G29270, DBP1, PAP15, AT1G31530, PAP7, HAI1, AHG1, AT2G34740, PPX1, AT5G51260, LPPbeta, AT3G23360, AT4G25150, AT1G43610,
AT2G04930, AT2G40860, AT3G62260, PAS2, AT3G02750, LPP3, AT5G10900, AT3G17090, BSU1, AT5G44020, AT5G23470, AT2G38740, NUDT4, BSL2, AT1G20320, AT3G15260, PP2A, AT1G04040, KAPP, AT1G02270, AT4G33500, RR24, TPPF, AT1G67820, HAI2,
AT4G11040, NUDT21, F2KP, PAP19, CPK28, RP1, AT5G27930, PAP27, AT5G01290, PAP13, AT5G24940, PP5.2, AT3G16560, PAP2, AT5G01700, AT1G48040, PP2C5, AT2G05050, AT5G54210, AT4G08790, TPPD, AT4G38520, PP2A-3, AT1G47380, AT3G51370,
NUDT17, AT3G05640, PAP6, PP2A-1, AT1G34750, AT4G29260, PAP28, AT5G66080, PP2A-4, AT3G12620, AT2G23820, PAP5, AT4G36050, AT1G16220, PAP26, AT1G13750, ATTPS6, PLL5, SPP2, LPPepsilon2, AT5G53140, TOPP2, PAP18, AT1G17545, TPPH,
TPPJ, PP7, AT5G48960, AT4G08260, AT1G43900, SAL1, AT5G11350, PP2C52, AT1G03590, TOPP5, IMPL1, PAH2, WOL, AT4G32950, FHY1

GO term: phosphatase activity
Catalysis of the hydrolysis of a phosphoric monoester, releasing a phosphate.
Identifier: GO:0016791
Synonyms: phosphoric monoester hydrolase activity
Parent terms: is a phosphoric ester hydrolase activity
Child terms with annotated genes: sn-glycerol 1-phosphatase activity (2); acid phosphatase activity (41); histidinol-phosphatase activity (1); polynucleotide 5'-phosphatase activity (4); phosphoprotein phosphatase activity (162); nucleotidase activity (14); phosphatidylglycerophosphatase activity (3); phosphoglycolate phosphatase activity (3); carbohydrate phosphatase activity (27); bisphosphoglycerate 3-phosphatase activity (1); L-phosphoserine phosphatase activity (2); thiamine phosphate phosphatase activity (2); lipid phosphatase activity (11); sn-glycerol 3-phosphatase activity (2); 5-amino-6-(5-phosphoribitylamino)uracil phosphatase activity (3); acireductone synthase activity (1); polynucleotide 3'-phosphatase activity (2); 2-carboxy-D-arabinitol-1-phosphatase activity (1); sedoheptulose-bisphosphatase activity (1); lysophosphatidic acid phosphatase activity (1); phosphocholine phosphatase activity (1); phosphoethanolamine phosphatase activity (2); inositol phosphate phosphatase activity (26); phosphatidylinositol phosphate phosphatase activity (28); FMN hydrolase activity (2); fructose-1-phosphatase activity (1); RNA 2',3'-cyclic phosphatase activity (8)
